Tay-Sachs disease pathway
Rattus norvegicus, Rat Genome Database Pathway Ontology annotations

There are several forms of Tay-Sachs disease resulting from mutations in the lysosomal hexosaminidase A enzyme. The accumulation of gangliosides in nerve cells leads to loss of mental and physical abilities, neurodegeneration and eventually death.

Identifier: PW:0001631
Synonyms: hexosaminidase A deficiency pathway
Parent terms: is a brain disease pathway; is a nervous system lysosomal storage disease pathway
Evidence codes: ISO sequence orthology

Genes annotated directly: ISO from SMPDB (17):
- Nagk (N-acetylglucosamine kinase)
- Uap1 (UDP-N-acetylglucosamine pyrophosphorylase 1)
- Amdhd2 (amidohydrolase domain containing 2)
- Gnpnat1 (glucosamine-phosphate N-acetyltransferase 1)
- Hexa (hexosaminidase subunit alpha)
- Gne (glucosamine (UDP-N-acetyl)-2-epimerase/N-acetylmannosamine kinase)
- Slc17a5 (solute carrier family 17 member 5)
- Hk1 (hexokinase 1)
- Nans (N-acetylneuraminate synthase)
- Chit1 (chitinase 1)
- Gfpt1 (glutamine fructose-6-phosphate transaminase 1)
- Cmas (cytidine monophosphate N-acetylneuraminic acid synthetase)
- Gnpda1 (glucosamine-6-phosphate deaminase 1)
- Renbp (renin binding protein)
- Nanp (N-acetylneuraminic acid phosphatase)
- Pgm3 (phosphoglucomutase 3)
- Npl (N-acetylneuraminate pyruvate lyase)
